Gene set: MP_ABNORMAL_HEMATOPOIETIC_PRECURSOR_CELL_NUMBER
Species: Mus musculus
Database: MSigDB 2026.2.Mm, Mammalian Phenotype Ontology
Description: anomaly in the number of a hematopoietic cell that is a precursor of some other hematopoietic cell type
Exact source: MP:0013708

Members (5):
Mecom, Nprl2, Cdh5, Fubp1, Nudt15
